# collagen type IX trimer

Organism: Macaca mulatta
Source: Gene Ontology annotations
Aspect: cellular component
Evidence codes: IBA biological aspect of ancestor; IEA electronic annotation

A collagen heterotrimer containing type IX alpha chains in alpha1(IX)alpha2(IX)alpha3(IX) trimers; type IX collagen triple helices associate to form a structure that links glycosaminoglycans to type II collagen fibrils.

Genes annotated directly (3):
- COL9A2 (collagen type IX alpha 2 chain): part of, IEA
- COL9A1 (collagen type IX alpha 1 chain): part of, IBA; IEA
- COL9A3 (collagen type IX alpha 3 chain): part of, IBA

Identifier: GO:0005594
Parent terms: is a FACIT collagen trimer
